# tor complex

Organism: Homo sapiens
Source: Harmonizome dataset GO Cellular Component Annotations 2015
Set type: cellular component

A protein complex that contains at least TOR (target of rapamycin) in complex with other signaling components. Mediates the phosphorylation and activation of downstream signaling components including PKB (AKT) or S6K. (Gene Ontology, GO_0038201)

Genes (11):
- RPL23A (ribosomal protein L23a)
- LARP1 (La ribonucleoprotein 1, translational regulator)
- MTOR (mechanistic target of rapamycin kinase)
- TTI1 (TELO2 interacting protein 1)
- PRR5 (proline rich 5)
- AKT1S1 (AKT1 substrate 1)
- TELO2 (telomere maintenance 2)
- RICTOR (RPTOR independent companion of MTOR complex 2)
- RPTOR (regulatory associated protein of MTOR complex 1)
- PRR5L (proline rich 5 like)
- PINK1 (PTEN induced kinase 1)

Link: http://amigo.geneontology.org/amigo/term/GO:0038201
